Rb-E2F complex (GO:0035189)
Mus musculus, miEAA, GO Annotations indirect mature

microRNAs (29):
mmu-miR-297b-3p, mmu-miR-335-5p, mmu-miR-466c-3p, mmu-miR-467g, mmu-miR-101b-3p, mmu-miR-466p-3p, mmu-miR-320-3p, mmu-miR-124-3p, mmu-miR-128-3p, mmu-miR-690, mmu-miR-466b-3p, mmu-miR-466i-3p, mmu-miR-122-5p, mmu-miR-466a-3p, mmu-miR-342-3p, mmu-miR-466o-3p, mmu-miR-17-5p, mmu-miR-362-3p, mmu-miR-466e-3p, mmu-miR-466f-3p, mmu-miR-717, mmu-miR-329-3p, mmu-miR-101a-3p, mmu-miR-377-3p, mmu-miR-466m-3p,
mmu-miR-301b-3p, mmu-miR-144-3p, mmu-miR-1b-5p, mmu-miR-466d-3p
